Organism: Homo sapiens
Source: ChEA3 tissue library, prostate
Content: genes co-expressed with the factor in samples of this tissue

Co-expressed genes (300):
RNF103, ANKRD10, SIAH1, HAPSTR1, BCLAF3, ZNF559-ZNF177, TAB3, SMIM31, EPC1, LRRC37B, RP11-815J4.6, USP3, RP11-1023L17.1, MTCO1P28, PCMTD1, ZNF529, AP000769.1, LYPLA2P3, COQ7, ZRANB1, CFAP70, MRPS31P5, ZNF518A, ERVK3-1, ZNF345,
ZFX, SPOPL, TMF1, CPEB2, ZNF10, ZNF417, BICD1, RP11-1264N5.1, TAOK1, SBF2, ZNF586, NOTCH2NLA, RAB21, RP11-33B1.1, RASGRP1, POLR1HASP, P2RY1, ERV3-1, ZNF84, NAALADL2, ALG1L2, CEP43, LRP2BP, RP11-226E21.4, KCNJ13,
GPATCH2L, RIMKLB, CREB1, TCP11L2, RP11-437B10.1, BRAF, GUSBP2, LRRC37BP1, PARP8, AMN1, CCDC91, RGS17, INO80D, TXLNGY, RC3H1, ZNF708, ZSCAN32, ZNF606, RP11-255H23.2, UBE2Q2P2, AC092881.1, ARIH1, C9orf72, R3HDM2, BBOF1,
ZNF189, BMS1P1, CCDC186, RAB30, ATF7, ZFP28, SUGT1P3, RP11-2J18.1, PDXDC1, AMELX, ACVR2A, RAB3IP, ZFY, KRABD5, TTBK2, CEP350, GOLGB1, EPB41L5, RP11-453N18.1, ZNF43, NSUN6, ICA1, ZNF418, ATP11B, KMT2A,
ANKRD6, CTC-461H2.2, EIF4ENIF1, DDX3Y, NBEA, ZNF880, OR2A9P, PFN1P2, ZNF33A, SMG1, DNAJB14, RP11-295P9.13, KMT5B, FAM47E, AC006116.20, RBM4B, PBOV1, MTND1P8, DPY19L3, TUT7, ZDHHC21, DPY19L2P1, ZNF773, SUGT1, PLGLB1,
AC002366.3, STEAP4, THSD7A, LRRC37A3, PTEN, ZBTB37, SLX4IP, ING1, LATS1, HNRNPH1P1, FBXL13, MYO9A, PARGP1, ADCY10P1, POLI, KDM7A, RNF138, RP11-393I2.2, PCF11, MBTD1, RPL12P20, GPR18, FBXL3, HMBOX1, RGPD6,
IKZF2, RP11-225N10.3, PHF10, ZNF493, TET2, ARHGAP12, UHRF2P1, RP11-744O11.2, ZNF141, ZNF33B, RALGPS1, ZNF701, RP11-317B17.4, RP4-673D20.3, TMEM26, CACNB2, YPEL2, MTURN, ZMAT1, ZNF280D, ZNF181, RP4-730D4.1, GPM6B, SECISBP2, RP5-1132H15.3,
ZNF839P1, TVP23CP1, ZNF224, CPNE4, TMEM260, ZNF790, ARK2N, ZNF585A, MTND1P36, TIAM2, TMEM161B, ZNF559, TAS2R30, PGBD2, ZNF721, ZNF717, GCC2, CDYL2, SHPRH, GARNL3, LONP2, ZNF737, ZNF268, BMS1P2, PDXDC2P,
TMC3, CCSER1, ZNF337, ALG13, RORA, PPM1A, FNTA, AKAP13, SLED1, GABPB1, RP11-124L9.2, CYLD, N4BP2L2, ZNF571, TPTE2P5, ZNF776, CNOT2, CTD-2553L13.7, TLCD5, TVP23C, ZNF891, RBM26, USP6NL, SAMD5, NFAT5,
ZNF528, ADAM20P1, ZNF507, BMS1P22, USP47, TBC1D15, WEE1, SERGEF, ARHGAP32, CCPG1, ZNF154, RALGAPA1, UTY, PDPK2P, KATNBL1, ZNF197, RESF1, TIGD1, PCGF3, MTHFD1P1, ZNF470, IL6ST, MCM9, INTS6, ATP8A1,
CEP95, ZNF253, UBXN8, BACH1, ASXL3, MARF1, RAB27B, RELCH, CA5B, TC2N, CEP290, RP11-504P24.3, GRIP1, ZNF117, NFKBIZ, ARHGEF38, KDM4C, SPDYE1, TPTEP1, RP11-64K7.1, SNX13, STX17, SMAD9, TMEM106B, SLC71A3P,
TTC6, LINC00680, MRTFB, TRIM13, RP11-474L11.5, RFX3, TLK2, RBL2, DET1, KMT2C, MTMR10, EIF2AK3, RAB11FIP2, SYNJ2BP, PIK3C3, TEX9, RAB40A, MOSMO, PTP4A1P3, ZNF782, RP11-726G1.1, ZNF667, RP3-415N12.1, LCOR, RNF169

Transcription factor: ZNF140 (zinc finger protein 140)
